microRNA set: CUT catabolic process (GO:0071034)
Species: Homo sapiens
Database: miEAA, GO Annotations indirect mature

microRNAs (165):
hsa-miR-508-5p, hsa-miR-5189-5p, hsa-miR-149-3p, hsa-miR-4745-5p, hsa-miR-30c-1-3p, hsa-miR-6516-5p, hsa-miR-3146, hsa-miR-4485-5p, hsa-miR-541-5p, hsa-miR-339-5p, hsa-miR-564, hsa-miR-769-5p, hsa-miR-1281, hsa-miR-3187-5p, hsa-miR-30c-5p, hsa-miR-3174, hsa-miR-302f, hsa-miR-1271-3p, hsa-miR-7151-3p, hsa-miR-4786-5p, hsa-miR-371b-5p, hsa-miR-640, hsa-miR-4736, hsa-miR-6811-3p, hsa-miR-150-5p,
hsa-miR-30a-3p, hsa-miR-6771-5p, hsa-miR-182-5p, hsa-miR-6776-5p, hsa-miR-8079, hsa-miR-6860, hsa-miR-766-3p, hsa-miR-7150, hsa-miR-136-5p, hsa-miR-24-3p, hsa-miR-4758-5p, hsa-miR-124-3p, hsa-miR-4320, hsa-miR-4701-3p, hsa-miR-1262, hsa-miR-3689b-3p, hsa-miR-450a-5p, hsa-miR-6787-3p, hsa-miR-7106-5p, hsa-miR-4763-3p, hsa-miR-6512-3p, hsa-miR-4437, hsa-miR-6799-5p, hsa-miR-6788-5p, hsa-miR-4421,
hsa-miR-887-5p, hsa-miR-3188, hsa-miR-3929, hsa-miR-6849-3p, hsa-miR-4537, hsa-miR-616-5p, hsa-miR-613, hsa-miR-193b-3p, hsa-miR-515-5p, hsa-miR-6511a-5p, hsa-miR-8082, hsa-miR-1273h-5p, hsa-miR-6514-5p, hsa-miR-206, hsa-miR-4284, hsa-miR-155-5p, hsa-miR-1827, hsa-miR-4645-3p, hsa-miR-6514-3p, hsa-miR-4695-3p, hsa-miR-4674, hsa-miR-4649-3p, hsa-miR-6767-3p, hsa-miR-6779-5p, hsa-miR-4433a-3p,
hsa-miR-485-5p, hsa-miR-542-3p, hsa-miR-219b-3p, hsa-miR-4728-5p, hsa-miR-382-5p, hsa-miR-6746-5p, hsa-miR-378g, hsa-miR-661, hsa-miR-4481, hsa-miR-6890-3p, hsa-miR-26b-5p, hsa-miR-7705, hsa-miR-6736-5p, hsa-miR-1304-3p, hsa-miR-7977, hsa-miR-1271-5p, hsa-miR-6749-3p, hsa-miR-10a-5p, hsa-miR-6128, hsa-miR-371a-5p, hsa-miR-4534, hsa-miR-4312, hsa-miR-455-3p, hsa-miR-30a-5p, hsa-miR-6785-5p,
hsa-miR-4768-3p, hsa-miR-194-3p, hsa-miR-4698, hsa-miR-1910-3p, hsa-miR-222-3p, hsa-miR-3611, hsa-miR-1-3p, hsa-miR-6499-3p, hsa-miR-5699-3p, hsa-miR-383-3p, hsa-miR-6070, hsa-miR-5586-3p, hsa-miR-1245a, hsa-miR-7160-5p, hsa-miR-802, hsa-miR-484, hsa-miR-7-5p, hsa-miR-6742-3p, hsa-miR-6077, hsa-miR-4478, hsa-miR-196a-3p, hsa-miR-1276, hsa-miR-6780a-5p, hsa-miR-96-5p, hsa-miR-6741-3p,
hsa-miR-5693, hsa-miR-4725-5p, hsa-miR-6829-3p, hsa-miR-891a-3p, hsa-miR-1257, hsa-miR-214-5p, hsa-miR-6884-5p, hsa-miR-3190-3p, hsa-miR-372-5p, hsa-miR-665, hsa-miR-4765, hsa-miR-129-5p, hsa-miR-5690, hsa-miR-373-5p, hsa-miR-5193, hsa-miR-4252, hsa-miR-10b-5p, hsa-miR-939-3p, hsa-miR-3689c, hsa-miR-30c-2-3p, hsa-miR-519e-5p, hsa-miR-30b-3p, hsa-miR-1207-5p, hsa-miR-4480, hsa-miR-890,
hsa-miR-4638-5p, hsa-miR-612, hsa-miR-4772-3p, hsa-miR-6791-3p, hsa-miR-3689a-3p, hsa-miR-1307-3p, hsa-miR-1238-5p, hsa-miR-186-3p, hsa-miR-6720-5p, hsa-miR-6883-5p, hsa-miR-550a-5p, hsa-miR-4797-5p, hsa-miR-1285-3p, hsa-miR-759, hsa-miR-550a-3-5p
